Relations of Homo sapiens PPCS in curated interaction databases, through Pathway Commons

PPCS interacts with BPIFB1 (BioGRID) [PMID 33961781]; BST1 (BioGRID) [PMID 33961781]; C5orf46 (IntAct/BioGRID) [PMID 28514442]; CCR1 (BioGRID) [PMID 33961781]; CDK7 (BioGRID) [PMID 36042349]; DIS3 (BioGRID) [PMID 35831314]; DLG3 (BioGRID) [PMID 35831314]; DMBT1 (BioGRID) [PMID 33961781]; GXYLT2 (BioGRID) [PMID 33961781]; HNF1A (BIND) [PMID 14988562]; HNF4A (BIND) [PMID 14988562]; HP (BioGRID) [PMID 33961781]; IDE (BioGRID) [PMID 26344197]; LACRT (BioGRID) [PMID 33961781]; LMNA (BioGRID) [PMID 32344865]; LTF (BioGRID) [PMID 33961781]; MESD (BioGRID) [PMID 35831314]; MPI (BioGRID) [PMID 33961781]; PDZRN3 (BioGRID) [PMID 33961781]; PHLDA1 (BioGRID) [PMID 35831314]; PNPLA4 (BioGRID) [PMID 33961781]; PPIB (BioGRID) [PMID 33961781]; RPE (BioGRID) [PMID 26344197]; SBDS (BioGRID) [PMID 35831314]; SCGB2A1 (BioGRID) [PMID 33961781].
PPCS interacts with SPRED2 (BioGRID) [PMID 33961781]; TRIM67 (BioGRID) [PMID 36215168]; TRMT44 (BioGRID) [PMID 33961781]; VPS33A (BioGRID) [PMID 29778605].